Organism: Homo sapiens
Source: KEA3, Cheng.KSIN library
Content: kinase-substrate interactions compiled by Cheng and colleagues

Substrates (8):
APC ASAP3 LRP6 NFATC3 PAXBP1 SRXN1 ZIM2 ZNF396

Kinase: CSNK1G1 (casein kinase 1 gamma 1)
